# nitrofurantoin

Organism: Homo sapiens
Source: DSigDB
Evidence: PubChem bioassay activity

Targets (7):
- ABCB1 (ATP binding cassette subfamily B member 1)
- MLLT3 (MLLT3 super elongation complex subunit)
- NFE2L2 (NFE2 like bZIP transcription factor 2): Potency 42.1632 uM
- USP1 (ubiquitin specific peptidase 1): Potency 50.1187 uM
- PRMT1 (protein arginine methyltransferase 1)
- HCRTR1 (hypocretin receptor 1)
- TDP1 (tyrosyl-DNA phosphodiesterase 1): Potency 16.3601 uM; Potency 20.5962 uM
